granulocytes mac1+gr1+
Mus musculus, Enrichr library Mouse Gene Atlas

Set type: genes expressed above or below average in a tissue or tissue sample
Resource: http://biogps.org/downloads/

Genes (557):
0610042E11Rik, 1110032F04Rik, 1200007C13Rik, 1500005C15Rik, 1600010M07Rik, 1600022D10Rik, 1700001G17Rik, 1700003I16Rik, 1700021P04Rik, 1700034P13Rik, 1700039M15Rik, 1700047M11Rik, 1700052M18Rik, 1700063D05Rik, 2010004M13Rik, 2010109K09Rik, 2210409O19Rik, 2310005A03Rik, 2310007H11Rik, 2310007J06Rik, 2310047D07Rik, 2600006K01Rik, 2600014E21Rik, 2610008G14Rik, 2610021J01Rik,
2700008E08Rik, 2810403D21Rik, 2810403G07Rik, 2810410P21Rik, 2810414N06Rik, 2900042E19Rik, 2900076A13Rik, 3110037C07Rik, 3830422I06Rik, 4833412K13Rik, 4833413E03Rik, 4833419G08Rik, 4921504P05Rik, 4921511C10Rik, 4921517D16Rik, 4921522E08Rik, 4921523L03Rik, 4930408K08Rik, 4930423D22Rik, 4930431P03Rik, 4930438A08Rik, 4930444K16Rik, 4930445E18Rik, 4930448E22Rik, 4930474H20Rik,
4930500G05Rik, 4930519A11Rik, 4930524B17Rik, 4930533B01Rik, 4930535F04Rik, 4930544M13Rik, 4930555F03Rik, 4930563E22Rik, 4930564B12Rik, 4930570B17Rik, 4930572G02Rik, 4930578I07Rik, 4931407E12Rik, 4933400F21Rik, 4933403J19Rik, 4933404I11Rik, 4933417G07Rik, 4933425E08Rik, 4933427J07Rik, 4933432K03Rik, 4933436I20Rik, 5031415H12Rik, 5033417F24Rik, 5330417H12Rik, 5330421C15Rik,
5430421N21RIK, 5730411F24Rik, 5730415C11Rik, 5730420D15Rik, 5730575I04Rik, 5830432E09Rik, 6230414M07Rik, 6330522J23Rik, 6330565B04Rik, 6430711C07Rik, 6530402F18Rik, 6530403M18Rik, 8030498B09Rik, 8430437L04Rik, 9030409K20Rik, 9130011L11Rik, 9230109A22Rik, 9230112J17Rik, 9230118N17Rik, 9330159N22Rik, 9330179C17Rik, 9430012M22Rik, 9530071P10Rik, 9830166K06Rik, A130014A01Rik,
A130086G11Rik, A230070E04Rik, A230101C19Rik, A430088I17Rik, A430091L06Rik, AA407331, AA414903, AA516738, Abca9, Abcd2, Abtb1, Acap2, Adam1a, Adarb2, Adpgk, Adprh, Aff2, AI043046, AI462521, AI839979, AI848258, AI849538, AI851613, AI854703, Aif1l,
Akap13, Akap9, Aldh3b3, Alg14, Alg2, Ang2, Angpt2, Ankrd22, Anxa1, Ap1s2, Apba1, Appbp2os, Arfgap2, Arhgap26, Arhgef37, Arid3b, Arl2, Arl4d, Armc8, Asb7, Atf4, Atg2b, Atg7, Atp13a4, Atp1a1,
Atxn10, AU015228, AU015247, AU015438, AU021877, AU021889, AU021933, AU022052, AU022297, AU022554, AU022680, B230220N19Rik, Barhl1, Baz2b, BC017647, BC018473, BC048599, Becn1, Bmpr1a, Bmx, Bnip2, Boll, Bphl, Brsk2, C030007D22Rik,
C030011G24Rik, C130050O18Rik, C230079E05Rik, C430049A07Rik, C630001G18Rik, C730034F03Rik, C77267, C78441, C79743, C79999, C80719, C80763, C81001, Cab39l, Cacng7, Calm3, Cpb2, Casp14, Ccdc12, Ccdc125, Ccdc88c, Ccno, Ccr1, Ccr2, Cd33,
Cdc45, Cdh13, Cdkl2, Cenpa, Cer1, Cfap210, Cfap61, Chmp7, Chst13, Cimip2c, Cklf, Clec16a, Clec4a2, Cnot2, Commd5, Cpeb1os1, Cracd, Crk, Csnk1g1, Ctsll3, Cxadr, Cxcr2, Cys1, D030055H07Rik, D0Kist5,
D10Ertd447e, D11Ertd518e, D13Ertd787e, D14Ertd611e, D17Ertd763e, D1Ertd185e, D1Ertd84e, D2Ertd105e, D3Ertd270e, D3Ertd34e, D4Ertd199e, D5Ertd566e, D630004N19Rik, D730045A05Rik, D830025C05Rik, D8Wsu26e, D930001B02, D9Ertd596e, Dact2, Dapk3, Dcaf6, Dgat1, Dhrs7, Dleu2, Dlx4,
Dmwd, Dnah9, Dnai2, Dnajc11, Dtna, Dus4l, Dzip3, E130102C15Rik, E230006M18Rik, E230016K23Rik, E2f1, Efcab11, Efcab14, Efcc1, Efemp2, Eif2d, Ezr, Faap100, Fam234b, Fam236c, Fbll1, Fbln5, Fbxl21, Fcgr2b, Fes,
Fgd4, Fis1, Foxd4, Foxk2, Foxo3, Fry, Galnt17, Gca, Ggt5, Gid4, Gm10512, Gm10839, Gm12689, Gm15622, Gm26553, Gm2824, Gm4117, Gm5124, Gm5891, Gm7854, Grid2ip, Grin2b, Gstm7, Gucy1a2, Gucy2e,
H1f4, H3c4, Hba-a1, Hcrtr2, Heatr6, Hdc, Hif1an, Hip1, Hira, Hmga2-ps1, Hmgxb4, Cpd, Hoxa5, Hoxc5, Hspa9, Ifnlr1, Igbp1, Igf1r, Ighm, Il16, Il17a, Il1r2, Incenp, Ing1, Ing3,
Inhba, Irak4, Itgb2l, Kbtbd13, Kcnh3, Elk1, Kcnj6, Kctd3, Kif13b, Kif28, Kirrel3, Kiss1r, Klf5, Klra1, Klra21, Kptn, Krt73, Krt86, Krtap19-1, Krtap19-4, Krtap4-2, Krtap6-3, Lasp1, Lcorl, Lmtk3,
LOC100302688, LOC100503500, LOC100503518, LOC100503582, LOC269472, LOC432459, Lpcat1, Lpcat2, Lrig1, Lrrc9, Lsm14a, Lta4h, Ltb4r1, Marchf7, Mast4, Mcemp1, Mdm4, Mfn2, Mif, Mkln1, Mknk1, Mm2pr, Morn1, Morrbid, Mrpl42,
Mrps15, Ms4a6d, Msantd3, Msx2, Mtdh, Mycs, Myo1e, Naa35, Nars2, Nav2, Nhej1, Nhsl2, Ninj1, Nkx2-3, Nkx3-2, Nlrx1, Nr4a2, Nr4a3, Nrip2, Ntng2, Ntrk3, Oas1h, Opalin, Oprm1, Or13j1,
Or2c1, Orai1, P2ry4, Padi4, Panct2, Pard3bos1, Pax6, Pcca, Pcdhb4, Phf3, Pick1, Pik3r6, Pitpnm2os1, Plag1, Plagl1, Plb1, Plch2, Plekha3, Pnkp, Pole4, Pou3f2, Ppat, Ppfibp1, Ppp1r13l, Ppp1r3d,
Ppp1r42, Pram1, Pramel27, Prdx6b, Prickle1, Prickle3, Prkag1, Prkrip1, Prp2, Prrc1, Prss29, Psmb11, Ptch2, Ptgr2, Ptprd, Qars1, R3hdm4, Rabif, Rad9b, Raf1, Ranbp3, Rassf1, Rbm15b, Rgs2, Ripor1,
Rnase2a, Rnasek, Rnf10, Rnf144a, Safb, Sbno2, Scn2b, Scrt1, Scrt2, Sdc2, Sema6c, Serpina3i, Sf3b4, Sfxn5, Sgip1, Sik3, Sim1, Sirpb1a, Six3, Slc12a9, Slc13a3, Slc22a15, Slc25a25, Slc35a5, Slc39a9,
Slc8a1, Slc9a9, Slco4c1, Snhg5, Sntg1, Sox5, Spi15, Sptlc2, Srd5a3, Srsf2, Ssc4d, St3gal6, Stam2, Stx11, Sun2, Tada3, Tal2, Tbkbp1, Tcl1b3, Tcl1b4, Tcrb-J, Ticrr, Timm44, Tirap, Tle3,
Tmbim4, Tmc1, Tmcc1, Tmed2, Tmed7, Tmem216, Tmem258, Tmem45a2, Tmem59, Tmem86b, Tnfsf13b, Tnpo1, Tnrc18, Tpx2, Trem1, Trem3, Trip4, Trpc7, Ttc7, Ttll3, Ttll4, Txn1, Ube4a, Ubqln1, Uchl4,
Ush2a, Usp8, Vcf2, Vcpip1, Vmn1r42, Vmn1r47, Vmn1r58, Vmn2r-ps54, Vopp1, Vsig10l, Vsir, Wasf3, Washc1, Washc2, Wdfy4, Wfikkn1, Wnt1, Wscd1, Wwox, Zbed3, Zbtb42, Zbtb7c, Zc2hc1b, Zfp369, Zfp398,
Zfp444, Zfp526, Zfp64, Zfp771, Zfyve27, Znrf2, Zswim9
